# decreased erythroblast number

Organism: Mus musculus
Source: Mouse Genome Informatics, Mammalian Phenotype annotations of single-gene genotypes

reduced number of the nucleated precursor of erythrocytes

Genes whose perturbation gives this phenotype (11):
- Brd1 (bromodomain containing 1): Brd1<tm1Hko>/Brd1<tm1Hko> PMID:21753189
- Cbfb (core binding factor beta): Cbfb<tm1Spe>/Cbfb<tm1Spe> PMID:8929538
- Chrna7 (cholinergic receptor, nicotinic, alpha polypeptide 7): Chrna7<tm1Bay>/Chrna7<tm1Bay> PMID:18083057
- Chrnb2 (cholinergic receptor nicotinic beta 2 subunit): Chrnb2<tm1Jpc>/Chrnb2<tm1Jpc> PMID:18083057
- Diaph3 (diaphanous related formin 3): Diaph3<tm1.1Sna>/Diaph3<tm1.1Sna> PMID:24239357
- Fancd2 (Fanconi anemia, complementation group D2): Fancd2<em1Tzh>/Fancd2<em1Tzh> PMID:31078270
- Fbxo7 (F-box protein 7): Fbxo7<tm1a(EUCOMM)Hmgu>/Fbxo7<tm1a(EUCOMM)Hmgu> PMID:21652635
- Hemgn (hemogen): Hemgn<em1Xguo>/Hemgn<em1Xguo> PMID:35297980
- Picalm (phosphatidylinositol binding clathrin assembly protein): Picalm<tm1.2Tmae>/Picalm<tm1.2Tmae> PMID:25552701
- Rplp1 (ribosomal protein lateral stalk subunit P1): Rplp1<tm1.1Melt>/Rplp1<tm1.2Melt> PMID:24959908
- Rps12 (ribosomal protein S12): Rps12<em1.1Nbakr>/Rps12<+> PMID:37272618

Identifier: MP:0011179
Synonyms: reduced erythroblast number
Parent terms: is a abnormal erythroblast number; is a decreased myeloid cell number
